# positive regulation of protein targeting to membrane

Organism: Caenorhabditis elegans
Source: Gene Ontology annotations
Aspect: biological process
Evidence codes: IBA biological aspect of ancestor; IEA electronic annotation; IMP mutant phenotype

Any process that increases the frequency, rate or extent of the process of directing proteins towards a membrane, usually using signals contained within the protein.

Genes annotated directly (5):
- ccd-5 (C2 domain-containing protein): involved in, IBA
- mff-1 (Mitochondrial fission factor): involved in, IEA
- mff-2 (Mitochondrial fission factor): involved in, IEA
- F11C1.7 (Mitochondrial fission factor): involved in, IEA
- vha-19 (V-type proton ATPase subunit S1): involved in, IMP PMID:22768351

Identifier: GO:0090314
Parent terms: is a positive regulation of cellular process; is a regulation of protein targeting to membrane; is a positive regulation of establishment of protein localization
Regulates: positively regulates protein targeting to membrane
